Gene list: mRNA_OTX2_19796622
Species: Homo sapiens
Database: Harmonizome dataset ESCAPE Omics Signatures of Genes and Proteins for Stem Cells
Study: PMID:19796622
Set type: PubMedID
Association: gene-PubMedID associations by PubMedID of publication reporting gene signature
Measurement: association by data aggregation

Positive association (1053):
A2M, ABCA4, ABCA7, ABCC5, ABCG5, ABR, ACKR2, ACOT6, ACOXL, ACTA1, ACTA2, ACVR1, ADAM8, ADAMTS5, ADCY3, ADD2, ADGRA2, ADGRB3, ADGRF5, ADGRG2, ADM2, ADORA1, ADORA2A, ADRA2A, ADRA2B,
AFP, AGRP, AIF1L, AIRN, ALOX12P2, ALPG, ALX1, AMELX, AMER2, AMIGO2, AMN, AMOT, AMOTL2, AMY2A, ANK1, ANKK1, ANKRD9, ANO1, ANO2, ANO5, ANXA1, AOC3, APBB1, APOF, APOM,
APP, AQP9, ARHGAP22, ARHGAP24, ARHGAP27, ARHGAP42, ARHGAP45, ARHGDIG, ARL4C, ARPC1B, ARPP21, ARSB, ARSI, ASB10, ASB5, ASGR2, ASIP, ASPNAT, ASZ1, ATF3, ATP1A2, ATP1B2, ATP2A1, ATP2B2, ATP2B3,
ATP2B4, ATP7B, BAHCC1, BAIAP2L1, BARX1, BARX2, BATF, BATF3, BCAN, BCL11B, BCL2L15, BEND7, BHLHA15, BHLHE40, BHMT, BHMT2, BMP6, BMP8B, BOLL, BRDT, BTNL9, C11orf16, C15orf62, C1orf115, C1orf210,
C1QA, C1QL2, C1QL3, C1QTNF2, C2orf72, CA14, CA4, CA7, CA8, CABLES1, CACNA1S, CACNB2, CACNG4, CALCA, CALD1, CALML3, CALN1, CAMK2D, CAP2, CASP4, CASP7, CASR, CATSPERB, CBLN1, CBLN2,
CBR3, CCDC149, CCDC172, CCDC184, CCDC190, CCDC68, CCDC88B, CCKBR, CCL20, CCL25, CCND3, CCNJL, CD14, CD24, CD274, CD44, CD6, CD83, CD8A, CDA, CDAN1, CDCP1, CDH10, CDH11, CDH2,
CDH20, CDK15, CDRT4, CEACAM18, CERK, CFAP206, CFAP299, CFAP57, CGNL1, CHIT1, CHRD, CHRNA4, CHRNA5, CHST1, CHST11, CHST15, CHSY3, CILP, CITED1, CITED4, CLDN1, CLDN6, CLDN7, CLEC10A, CLIC1,
CLIC3, CLU, CMBL, CMPK2, CMTM1, CNKSR2, CNKSR3, CNN1, CNN2, CNRIP1, CNTN1, COBLL1, COCH, COL14A1, COL25A1, COL27A1, COL2A1, COL4A1, COL4A6, COL6A3, COLGALT2, COPS3, CORO2A, COX7A1, COXFA4L2,
CPA1, CPA5, CPLX2, CPLX3, CPM, CPT1B, CPVL, CPXM2, CRABP1, CRABP2, CRB2, CRB3, CRHR2, CRLF1, CRYBA1, CRYGB, CRYGC, CRYGN, CRYM, CTDSPL, CTSC, CTSG, CTSL, CUBN, CX3CL1,
CXADR, CXCL10, CXCL12, CXCL16, CXCL5, CYP24A1, CYP2W1, CYP7B1, CYSLTR1, DAB2, DAPK2, DAZL, DCHS1, DCLK1, DCN, DDAH2, DEFB126, DENND2D, DHRS3, DHRS7, DIO1, DIO3, DKK1, DLEU7, DLGAP1,
DLK1, DLL4, DLX4, DMKN, DMRTA1, DMRTA2, DMRTC1B, DNAH2, DNAI1, DNMT3B, DOC2A, DOCK5, DPYS, DPYSL3, DRAM1, DSC2, DTX3L, DTX4, DUOXA1, DUOXA2, DUSP10, DUSP14, DUSP8, DUSP9, DYRK4,
ECRG4, EDN2, EEF1A2, EFHD1, EFNA5, EGFL6, EGLN3, EIF4E3, ELFN1, ELOVL3, EMX2, EN1, ENDOD1, ENHO, ENTPD2, EOMES, EPAS1, EPB41L3, EPHB1, EPHX4, ERAP1, ESPN, ETS2, EVA1A, EVX1,
EXOC3L4, EYA2, FADS1, FADS2, FAM111A, FAM131C, FAM135B, FAM151B, FAM163A, FAM169BP, FAM170B, FAM171A1, FAM181A, FAM181B, FAM217B, FAM3B, FAM3D, FAM50B, FAXC, FBXO32, FCGRT, FES, FFAR4, FGA, FGD2,
FGF13, FGF14, FGF19, FGF3, FGF5, FGG, FGL2, FGR, FHL2, FIGLA, FJX1, FLJ22184, FLNB, FLNC, FLRT1, FLRT2, FLT4, FMNL2, FMO1, FNDC4, FOSL2, FOXA1, FOXC1, FOXJ1, FPR2,
FRAS1, FRMD3, FRZB, FSD2, FSIP1, FST, FURIN, FUT2, FUT4, FZD1, FZD2, G0S2, GABRA4, GADD45G, GAL3ST1, GALNT12, GALNT14, GALNT16, GALR2, GALR3, GAP43, GAS6, GAS7, GATA3, GATM,
GBP1, GBP2, GBP3, GBP6, GCGR, GCH1, GCHFR, GCKR, GCM2, GDAP1L1, GDF10, GFRA1, GFRA3, GGT1, GGT5, GIMAP7, GIP, GJA3, GJB2, GLI3, GLIS1, GLRX, GML, GPAT2, GPAT3,
GPC3, GPR6, GPRC5C, GPX4, GPX7, GREB1, GRIK3, GRIK4, GRM6, GSC, GSTA2, GUCA1A, GVINP1, GZMH, HAPLN1, HAPLN4, HAS2, HBE1, HDAC7, HDC, HECW2, HEG1, HERC5, HESX1, HFE,
HHAT, HIP1, HLA-A, HLA-DQB1, HLA-G, HMGA2, HMGN3, HMX3, HOATZ, HOMER2, HOPX, HORMAD2, HOXA13, HOXA3, HOXC10, HOXD1, HPCA, HS3ST1, HSD11B2, HSD17B2, HSPB3, HTR3A, ID1, ID2, ID3,
IDO1, IDO2, IER5, IFI35, IFIH1, IFIT1, IFNG, IGF2-AS, IGF2BP1, IGFBP2, IGFBP3, IGFBP4, IGFBP5, IGSF5, IKZF1, IL10, IL15, IL15RA, IL17RC, IL20RA, IL33, IL34, ILDR2, IRF1, IRGM,
IRS1, IRS2, ISG15, ITGA3, ITIH5, ITLN1, ITPR2, ITPRIPL2, ITSN1, JAKMIP1, JAZF1, JPH2, KATNAL2, KAZN, KBTBD13, KCNA5, KCNA6, KCNAB2, KCNC4, KCNE3, KCNH5, KCNIP3, KCNJ12, KCNK4, KCNMB4,
KCNS1, KCNT1, KCTD12, KCTD16, KIAA0040, KIAA1549, KIAA1549L, KIAA1755, KIF1A, KIF21A, KIF26B, KLHL23, KLHL29, KLHL35, KLHL40, KLHL6, KLK13, KLK4, KRT18, KRT19, KRT20, KRT23, KRT27, KRT7, KRT75,
KRT79, KRT8, KRT84, KRTDAP, LAMA2, LANCL3, LAPTM4B, LAT2, LCLAT1, LEFTY2, LGALS3BP, LGALS4, LGALS7, LGI2, LGI3, LHFPL1, LHX1, LHX2, LHX5, LIM2, LMTK1, LOC102723903, LONRF2, LONRF3, LOXL2,
LPAR1, LPAR2, LRATD2, LRMDA, LRP3, LRP8, LRRC18, LRRC3B, LRRC8E, LRRN1, LRTM2, LSAMP, LSMEM1, LST1, LY6K, LYPD1, LYPD2, LYPD6, MAEL, MAF, MAGEA9, MAGOHB, MAJIN, MALL, MAN1C1,
MAP3K5, MAP7D3, MAPK10, MARVELD3, MASP1, MAT1A, MATCAP2, MATN3, MBOAT1, MCOLN2, MDFI, MEIOC, MEX3B, MFSD2A, MGLL, MIP, MLC1, MLPH, MMP9, MNX1, MOCOS, MOGAT1, MOGAT2, MOS, MOXD1,
MPP4, MRTFA, MSX1, MTNR1B, MUC19, MX2, MYCL, MYH6, MYH7, MYL10, MYL4, MYL7, MYO1D, MYOCD, MYPN, MYRFL, NAALAD2, NAGLU, NAT2, NCS1, NECTIN4, NFATC1, NFE2L3, NGEF, NIPAL2,
NKPD1, NKX1-1, NLRP4, NMI, NOL4L, NOS1AP, NOSTRIN, NPC1L1, NPPA, NPPB, NRXN3, NSG1, NT5E, NTNG1, NTRK1, NTRK2, NUAK2, NUTF2, NXF2, NXNL2, NXPE3, NXPH1, OCLN, OCM, OPN3,
OPRK1, OR1I1, OR2G6, OR5M11, OR5M8, P3H2, PADI3, PADI4, PADI6, PAQR9, PARP12, PARP4, PARP8, PARP9, PATJ, PBX1, PCDH12, PCDH15, PCDH8, PCNX2, PCOLCE2, PCP4, PCSK9, PDLIM3, PDPN,
PDZK1IP1, PDZRN3, PDZRN4, PELI3, PFKM, PGCKA1, PGPEP1L, PHACTR1, PHF24, PHGDH, PHKG1, PHLDA1, PHOX2A, PIK3R3, PITX2, PKNOX2, PLA2G10, PLA2G4A, PLA2R1, PLAAT1, PLAC1, PLAC8, PLB1, PLBD1, PLCG2,
PLCL2, PLD1, PLEKHA6, PLEKHG1, PLEKHG2, PLEKHO1, PLPPR4, PMP22, PNLIPRP2, PODN, PODXL, POGK, POU3F1, POU3F3, POU4F3, POU6F1, PPHLN1, PPM1A, PPP1R16B, PPP1R1A, PPP1R36, PPP1R3D, PPP1R3G, PPP2R2C, PPP4R4,
PRDM6, PRDM8, PRKCB, PRKCH, PRKD1, PRKG1, PRLR, PROK2, PROZ, PRR9, PRRG1, PRRT4, PRTG, PSMA1, PSMB10, PSMB11, PSMB8, PSMB9, PSME1, PSME2, PTCHD1, PTCHD4, PTGES, PTH1R, PTPN13,
PTPN18, PTPN20, PTPRB, PTPRM, PVALB, PXDN, PYCR2, PYGL, PYY, PZP, RAB15, RAB17, RAB19, RAB33A, RAB3B, RAMP2, RANBP3L, RARB, RASA4, RASL10B, RASL12, RASSF6, RBM20, RBM46, RBP4,
RBPMS2, RCSD1, REG1A, RFLNA, RFLNB, RFX6, RGMA, RGN, RGS11, RGS5, RGS7, RHBDL3, RHOBTB3, RHOV, RIPOR1, RNASE2, RNF128, RNF152, RNF213, ROBO3, ROR2, RPS6KA2, RPS6KL1, RRBP1, RTBDN,
RTL5, RTL8B, RTN4RL1, RTP4, SALL2, SAPCD1, SCARA5, SCGN, SCNN1A, SCNN1B, SDC2, SDC3, SEL1L3, SELENON, SEMA4C, SEMA6A, SERPINB1, SERTAD4, SETBP1, SETD7, SEZ6, SFI1, SFRP2, SFXN5, SGCG,
SGSH, SH3RF1, SH3RF2, SHANK2, SHB, SHFL, SHISA3, SIRPA, SIX1, SKOR1, SLC16A3, SLC16A4, SLC16A7, SLC17A6, SLC18A1, SLC19A3, SLC1A2, SLC22A15, SLC22A20P, SLC25A31, SLC26A2, SLC26A4, SLC28A3, SLC32A1, SLC35D3,
SLC35F3, SLC38A3, SLC38A5, SLC39A4, SLC39A8, SLC40A1, SLC51A, SLC5A7, SLC60A2, SLC6A13, SLC6A4, SLC9A1, SLCO3A1, SLCO6A1, SMIM1, SMOC2, SNAI1, SOCS1, SOHLH1, SOWAHB, SOX3, SOX7, SOX9, SP110, SP5,
SPARC, SPARCL1, SPEG, SPHKAP, SPINK2, SPO11, SPON1, SQOR, ST6GAL1, STBD1, STK32A, STMN4, STOX2, STRA8, STX3, SUSD3, SUSD4, SYCE3, SYCP1, SYCP2, SYCP3, SYNC, SYNDIG1L, SYT1, SYT13,
SYT17, SYTL3, TAC1, TAC4, TACSTD2, TAF7L, TAFA5, TAGLN, TAL1, TAP2, TAPBP, TAPBPL, TBX18, TBX20, TBX22, TCEAL5, TCIRG1, TDRD6, TDRD7, TENT5C, TET3, TEX101, TEX12, TEX13B, TEX19,
TEX26, TFAP2A, TFAP2B, TGFA, TGFB2, TGFBR3, THAP4, THBS1, THBS4, THEM5, THRB, TIMP3, TIMP4, TINAGL1, TLCD3A, TLCD3B, TLX3, TM6SF1, TMEM108, TMEM114, TMEM130, TMEM132E, TMEM158, TMEM178A, TMEM181,
TMEM184A, TMEM191C, TMEM200A, TMEM213, TMEM229A, TMEM252, TMEM255B, TMEM35A, TMEM45B, TMEM52, TMEM59L, TMEM63A, TMEM89, TMEM98, TMLHE, TMPRSS11D, TNFAIP3, TNFRSF13C, TNFRSF17, TNFRSF8, TNFSF13B, TNIK, TNNC2, TNNI3K, TNNT1,
TNNT3, TNS4, TOX3, TPH1, TPSG1, TRANK1, TRARG1, TREML1, TRIB2, TRIM14, TRIM21, TRIM29, TRIM38, TRIM43, TRIM43B, TRIM44, TRIM5, TRIM54, TRIM72, TRNP1, TSPAN8, TTC12, TTC39A, TTC7A, TTC9,
TUBA8, TWIST2, UBE2L6, UCMA, ULBP1, UNC5B, UNC5CL, UPP1, USP25, USP36, VAMP8, VAT1L, VAV3, VAX1, VIL1, VLDLR, VRTN, VSTM2B, VSX2, VWA5A, VWDE, WDFY4, WDR86, WFDC2, WFDC9,
WLS, WNK4, WNT2, WNT2B, WNT3, WNT4, WNT7A, WNT7B, WWTR1, XIST, XKR9, XPNPEP2, YAF2, ZBTB4, ZCCHC12, ZCCHC13, ZCCHC18, ZDHHC2, ZFP36, ZFP36L2, ZFYVE28, ZG16, ZNF202, ZNF316, ZNF467,
ZNF503, ZNF518A, ZNF618

Negative association (389):
AARD, ABCA1, ABCB1, ABCB5, ABHD2, ACKR4, ACTN3, ADGRD1, AHSG, AIRE, AK7, ALOX15, ALPK3, ANG, ANGPT2, ANKRD44, ANKRD66, AOAH, APOD, APOL2, ARHGEF15, ARHGEF9, ARID5B, ARK2C, ARMC3,
ASB9, ASPA, ATG4C, ATP1A4, BBOF1, BDH2, BMERB1, BNC2, BNIPL, BST1, BTLA, C17orf67, C21orf91, C22orf15, C9orf152, CABP4, CABYR, CACNB1, CASQ2, CCDC3, CCDC85A, CCR7, CD300C, CD37, CDH19,
CDO1, CDYL, CEACAM1, CEACAM20, CFAP100, CFAP45, CGA, CHCT1, CHDH, CHRM3, CHRNA9, CLCA3P, CLCC1, CLDN4, CNTNAP3, COBL, COL26A1, COL9A2, CPB1, CRIP3, CRISPLD2, CRMP1, CRYBB2, CTXN3, CYP11A1,
CYP3A7, CYP4F12, DACH1, DGKE, DIDO1, DLGAP3, DMD, DNAH17, DNAH6, DNAH8, DNAH9, DNAJC11, DNAJC6, DRC2, EBI3, EGR1, ELAVL4, ELMO1, EMP1, EPB41L4A, EPO, EPS8, ERAS, ESRRB, ETV4,
EXTL1, FABP3, FANCD2, FANCD2OS, FANCF, FBP1, FBXW10, FCGR2B, FCRLB, FGF20, FGFBP1, FRRS1L, FRY, FSD1L, FSTL1, FUT9, FZD10, GABBR1, GABPB2, GABRA2, GAD1, GBX1, GBX2, GCNT3, GFOD1,
GIPR, GJB3, GJB4, GJB5, GJD2, GJD3, GLIS3, GNA14, GP5, GPR20, GPR83, GRHL3, GSTA1, GSTA3, H2BC17, HAL, HAS3, HHIP, HID1, HMCES, HMX2, HNMT, HOXA1, HOXA9, HOXC11,
HOXC12, ICA1L, ILDR1, INHBB, INSM1, ISL1, ISOC2, ITGA7, ITGA9, ITIH6, JAG1, JAK3, KCND1, KCNH1, KCNH8, KDR, KIAA0408, KIF27, KIT, KLF2, KLF4, KLK15, KRT16, KRT17, KRT34,
KRTAP6-1, LAMA1, LAPTM5, LCN8, LDLRAD2, LOC100505767, LRCH4, LRGUK, LY6G6F, LYST, MACF1, MACROH2A1, MAML2, MANBA, MAP3K8, MAPT, MASTL, MCC, MEOX1, MEOX2, MLH3, MMP11, MOB3C, MOBP, MOK,
MPZ, MRAS, MSC, MTUS1, MUC16, MYL11, MYO10, MYO1G, MYOM2, MYOZ3, NAB2, NANOG, NANOS3, NCAM1, NCOA7, NEBL, NEU2, NEUROD1, NFKB1, NID1, NKX2-6, NKX6-3, NLRC4, NPY, NR0B1,
NR5A2, NRP2, NRXN1, NTN1, OLIG3, ONECUT1, OPRL1, OR2AG2, OR8D4, OTX2, PALM2AKAP2, PAPSS2, PAX3, PAX6, PCDHGA3, PCDHGA8, PCYT1B, PDE11A, PDE2A, PDE4D, PDE7B, PDYN, PGA5, PIWIL4, PKIB,
PLA2G4E, PLCB1, PLCB4, PLCE1, PLCXD3, POF1B, POLR3GL, PPM1J, PPP1R9B, PRDM1, PRG4, PRIMA1, PROC, PRUNE2, PSMA8, PTGER2, PTPRE, PVT1, RAB9B, RARRES1, RASGRP1, RASGRP2, REG3A, RERG, RIGI,
RIMS1, RNASE12, RNASE4, RNF125, RNF148, RNF180, RPTN, RTL1, S100A5, SALL3, SAMD9L, SAXO1, SCGB3A1, SCN3A, SCRN1, SDCBP2, SEMA5B, SEMA7A, SFMBT2, SFTPD, SH3GL2, SHCBP1L, SLC15A1, SLC17A2, SLC20A2,
SLC25A21, SLC27A2, SLC28A1, SLC29A1, SLC2A3, SLC5A3, SLC66A2, SLC67A1, SLC6A1, SLC6A12, SLC6A3, SLC6A5, SLC6A7, SLC7A9, SLCO1A2, SLCO1B3, SLCO4A1, SLCO4C1, SLF1, SMARCD3, SMCR8, SMYD1, SNCAIP, SNED1, SNORA62,
SOCS2, SOX1, SOX21, SP4, SPATS1, SPINK7, SPIRE2, SPRY4, SPTA1, SPZ1, SRGAP3, SSMEM1, ST8SIA1, STMN2, SULT6B1, SUSD2, SYNJ2, SYT9, TAGLN3, TBC1D21, TBX4, TCEAL7, TCF15, TDH, TEX55,
TFEB, TFF3, TFPI, TGFBI, TGM1, TMC3, TMEM25, TMEM50B, TNFRSF11B, TRH, TRIM15, TRIM2, TRIM36, TRIM61, TRIML1, TRIML2, TRPM3, TRPS1, TSPAN32, TTC9B, TTPA, UBE2DNL, USP11, VEGFC, VGLL1,
VPREB3, VWA7, WNT10B, WNT5A, ZBTB33, ZC3H12A, ZFP36L1, ZFP42, ZFPM2, ZIM2, ZMAT4, ZNF169, ZNF174, ZNF750
